GO term: positive regulation of synaptic vesicle clustering
Species: Canis lupus familiaris
Database: Gene Ontology annotations
Description: Any process that activates or increases the frequency, rate or extent of synaptic vesicle clustering.
Identifier: GO:2000809
Parent terms: is a positive regulation of transport; is a regulation of synaptic vesicle clustering
Regulates: positively regulates synaptic vesicle clustering
Aspect: biological process
Evidence codes: IEA electronic annotation

Genes annotated directly (2):
- NLGN1 (neuroligin 1): involved in, IEA
- NLGN2 (neuroligin 2): involved in, IEA
